# serine-type carboxypeptidase activity

Organism: Nakaseomyces glabratus CBS 138
Source: Gene Ontology annotations
Aspect: molecular function
Evidence codes: IEA electronic annotation

Catalysis of the hydrolysis of a single C-terminal amino acid residue from the C-terminus of a polypeptide chain by a catalytic mechanism that involves a catalytic triad consisting of a serine nucleophile that is activated by a proton relay involving an acidic residue (e.g. aspartate or glutamate) and a basic residue (usually histidine).

Genes annotated directly (1):
- CAGL0G01232g: enables, IEA

Identifier: GO:0004185
Synonyms: serine carboxypeptidase activity
Parent terms: is a carboxypeptidase activity; is a serine-type exopeptidase activity
